adult endothelial progenitor cell, lung
Homo sapiens, Human Reference Atlas ASCT+B tables

Located in: respiratory system venous endothelium
Organ: lung
References: Heitzman, E. Robert, Bedros Markarian, Ira Berger, and Edwin Dailey. “The Secondary Pulmonary Lobule: A Practical Concept for Interpretation of Chest Radiographs.” Radiology 93, no. 3 (September 1, 1969): 507–12. https://doi.org/10.1148/93.3.507.; https://doi.org/10.1148/93.3.507; Lynne Reid. “The Secondary Lobule in the Adult Human Lung, with Special Reference to Its Appearance in Bronchograms.” Thorax 13, no. 2 (June 1, 1958): 110. https://doi.org/10.1136/thx.13.2.110.; https://doi.org/10.1136/thx.13.2.110

Gene markers (2):
APLNR KIT

Protein markers (2):
KIT, APLNR
